Gene list: regulation of chromosome condensation (GO:0060623)
Species: Drosophila melanogaster
Database: FlyEnrichr library GO Biological Process GeneRIF
Set type: genes linked to the term through PubMed papers that mention both

Genes (14):
- Rcc1 (Regulator of chromosome condensation 1)
- Cap-D3 (Chromosome associated protein D3)
- Rbf (Retinoblastoma-family protein)
- Cap-H2 (Chromosome associated protein H2)
- CycA (Cyclin A)
- Trf2 (TATA box binding protein-related factor 2)
- Mi-2 (Mi-2)
- Mcm10 (Minichromosome maintenance 10)
- su(Hw) (suppressor of Hairy wing)
- polo (polo)
- Psf2 (Partner of Sld Five 2)
- slmb (supernumerary limbs)
- 192347
- hyd (hyperplastic discs)
